# TDR77585

Organism: Homo sapiens
Source: DGIdb

Targets (7):
- DUSP3 (dual specificity phosphatase 3): DTC
- GMNN (geminin DNA replication inhibitor): DTC
- NPC1 (NPC intracellular cholesterol transporter 1): DTC
- RAB9A (RAB9A, member RAS oncogene family): DTC
- SMN1 (survival of motor neuron 1, telomeric): DTC
- SMN2 (survival of motor neuron 2, centromeric): DTC
- TP53 (tumor protein p53): DTC
